negative regulation of Rho protein signal transduction
Homo sapiens, miEAA, miRPathDB GO Biological process mature

microRNAs (10):
hsa-miR-20a-5p, hsa-miR-223-3p, hsa-miR-198, hsa-miR-144-5p, hsa-miR-497-5p, hsa-miR-6838-5p, hsa-miR-424-5p, hsa-miR-199a-3p, hsa-miR-101-3p, hsa-miR-15a-5p
